Organism: Homo sapiens
Source: Alliance of Genome Resources disease annotations
Evidence codes: IAGP association of genotype and phenotype

Associated genes (1):
- BMPR1B: implicated, IAGP

Disease: brachydactyly type A1D
A brachydactyly type A1 that has material basis in heterozygous mutation in the BMPR1B gene on chromosome 4q22.
Identifier: DOID:0110978
Synonyms: BDA1D; brachydactyly type A1, D
Parent terms: is a brachydactyly type A1; is a genetic disease
